Organism: Homo sapiens
Source: Harmonizome dataset Roadmap Epigenomics Histone Modification Site Profiles (part 1 of 2)
Set type: histone modification site profile
Association: gene-histone modification site profile associations by modification of histone near gene in cell or tissue
Measurement: histone DNA-binding by ChIP-seq

Genes (4068):
KBTBD3, HAPSTR1, TFB1M, LUZP1, PIEZO2, JAM2, LSM1, SHISA6, MRPL3, LRRC15, EIF2B1, ADGRG6, FAM218A, CFAP57, FBXO30, ETNK1, TOX2, MIS18A, PTGDR, FNIP2, CBY1, TRIM37, EIF2AK3, SCTR, TRANK1,
C2orf15, ARHGEF9, NANOS1, ZSWIM6, AP4B1, ATM, KLHL42, SH3RF3, ZNF354C, MAN2A1, PRORSD1P, SH3KBP1, LOC100288842, FAM47E, DNAJC24, GEMIN8P4, LSAMP, DNAJA1, SMPD1, FGF6, TRIM62, ATP6V1C2, FLJ16779, KCNMA1, TDRD10,
TCP10L, ANKRD13C-DT, LRRC55, NRIP1, DPH6, DPYSL3, DLG1, RIMOC1, TSEN34, SNHG15, ABHD17C, TNS1, SPSB4, GHRL, ADAMTS19, POLR2A, MTFR1, RPA2, FNIP1, ALPG, HSPA2, COMMD10, SEPTIN8, TST, DDHD2,
ZNF804B, CAGE1, DCDC1, USP43, KLHL7, LRRC4, AIDA, ESRRA, ALOX15P1, MRS2, SLC25A5, IFIH1, RGS7BP, EML5, RNF122, SP4, MIR369, MICU2, SLC27A6, PLA2G4C, ACTR2, CYRIB, FBXO11, PTPRE, DPM3,
UCMA, TBC1D4, NIPSNAP3A, TRPA1, ZCCHC7, CATSPERE, IFT81, EIF2A, NUP85, RPA1, ADCY8, PRDM10-DT, ARL1, PPARGC1A, NUDT5, HELLS, VGLL2, KLHL22, S100A1, ABHD17B, ADAMTS20, ZSCAN31, ATP10D, GNAI1, IL15,
COP1, SLC25A30, POLD1, BABAM2, EMILIN2, AKR7A3, DTL, PPP4R3B, DNAAF8, NINL, PIN4, BCAR3, RAB21, USP53, SLC30A3, CD177, SERPINB1, MIR3678, ORC2, NKIRAS1, STXBP6, KIF15, GON7, DNAJA2, CBFB,
MTPN, HIPK2, NCAPD2, SEC24B, PIBF1, DLAT, DYNLT2B, RNF115, PDHA1, LIMCH1, KIF20A, MEIOC, CEP83, ZMYM5, ZBTB2, TEAD2, ZNF707, NEGR1, LRCH2, DMTF1, ZNF749, TMEM106A, DBF4B, SNHG8, MTO1,
LOC256880, STK17B, UBQLN4, DUSP11, USF3, KHDRBS2, ASGR2, RAB6B, SPHKAP, LOC100128164, XPA, RANBP3, SLC25A32, YDJC, RPGRIP1L, SRD5A3, SYT2, ESD, PSAT1, ZNF317, IRS4, LOC284632, CLPX, NEK10, ZBTB24,
EIF6, ATOSB, SLC7A6OS, ST8SIA4, NADK2, CCSER2, LTBP1, DZIP1L, NOM1, CCDC88A, SMAD9, RNF186, ZNF385B, CMTM4, SLC6A11, GCSH, PRIM1, SPAG6, CAND1, ZNF326, MON2, TMEM61, LPIN1, PSMA6, SACK1F,
RAB3C, DDX23, SNX19, F5, SLC4A1AP, SUCLA2, GIPC1, PROK2, ARHGEF4, ATL2, NUFIP2, CHST9, HADHA, UTP15, PRODH2, TIGD7, CDKN2B-AS1, PPP1R14C, NSUN3, MTIF2, FLVCR1-DT, TRIL, CSRP2, PIN1, ETS2,
ABCD4, B2M, NAA16, FMN1, PPP2R5E, JPH2, MIR4784, RAD52, RCC1L, XPO5, LTN1, LMBR1, PNISR, COMTD1, PTPN12, SNX32, MIGA1, CEP192, STX2, GTF2IRD1, POU3F4, LY75-CD302, PABPC1L, SRD5A2, LUZP6,
TOP2B, MRPS33, BSDC1, UBAP2, BRPF1, GTF2E1, MIMS1, AFF4, CAPN7, ACER2, RTTN, PTPN4, MT1H, SUMO1, POGLUT3, CMKLR1, TRPC3, DGCR11, PKD2L2, CST1, GLI3, C5orf52, DZANK1, BANF1, GTSE1-DT,
SLC16A11, EDEM3, TMEM266, AMZ2P1, ALDH18A1, MIR4696, PRKX, WDR27, FGF13, NUP88, KCTD20, ELOVL4, TUBGCP3, POLH, ATP5MC2, DGKI, ZNF32, NUP153, MEPE, SNORA70, ZNF568, SEH1L, MBNL3, MIR1469, IL7,
MIR1249, SPA17, PNMA3, ANO5, WDHD1, CRK, TBR1, DNAJC13, FAM217B, CACNA1A, DUOXA1, SIRT3, MRPL48, TOP1, C4orf46, STK26, RBM12B, GAS7, NCK1, CDADC1, UQCR10, ZNF490, LRRC8C, SEPSECS, GPATCH2L,
TIFA, BPHL, FAM201A, SAMHD1, UFSP2, C11orf21, CCDC174, RUNDC3B, MIR3189, NUDT21, NID1, MIR760, SMAD4, CCT6B, SNORD115-20, TENT5C, RNMT, PRELID2, GPRIN3, MAIP1, TLR2, KSR2, EDF1, NSA2, FBLL1,
TUG1, CCPG1, BCL2, ORMDL2, ZUP1, AFG2B, ZNF552, WRN, HYKK, TRIM45, MIPEP, S100A13, MTMR4, LATS2, SGCA, TRIM29, MND1, RPL31, HOXB9, NMT1, AKAIN1, PALS2, CORIN, BRD8, MTSS1,
NAA15, LSM14A, HABP4, NFKB1, MFSD1, TMEM128, IRX6, FIGLA, ADRB2, RECQL, LPAR3, KLHDC9, MAMLD1, DOCK5, AGFG2, HEXA, POLE3, COPS6, MATN3, ABHD10, INTS9, ARHGAP5-AS1, ZNF473, CHGB, AASS,
APAF1, LOC643387, DYNLT4, MPRIP, PRR14, RAB9B, TM2D1, TTF2, SAMD8, MED19, ZNF653, F2RL1, RICTOR, C14orf39, NHSL3, HEXA-AS1, VGLL3, MCM4, PGAP2, RPS20, WNT3, TJP2, ZER1, GCA, ZMAT3,
GUCY1A2, BMP8A, SLAIN2, SCAND2P, CCND2, ARHGAP21, ROMO1, GTF2H5, ADAM10, TBCK, FBXO9, TEPSIN, C16orf54, TMEM229A, GMCL1, POLK, AP1S3, STK24, NFKBID, RNF149, RTF1, FRA10AC1, MAST4, HOOK3, KLHDC4,
DHX35, UBE2L6, CNTNAP2, ISCA1, UBR7, ECHDC1, RBPJL, ZNRF1, WDR48, TDG, SOS1, ASB16, TMUB2, UBE4B, SH3TC2, WBP11, ZNF324, FBXL5, KRT19P2, SDF2, CDHR5, N4BP2, PIAS4, PLCXD2, VPS45,
ZNF74, ZNF660, SLC22A4, IKZF5, FCHO2, ZDHHC6, ADAT2, NDUFA9, WDR20, HOXC6, ARHGAP19, HDAC11, SCAND1, SUSD5, MIR638, MRPL37, SIPA1L3, CSRNP1, MIR940, EIF2B2, ELP2, PCNX4, PJA2, HARBI1, GAB1,
SNX14, METTL16, TNFRSF1B, MYO9A, TUBB4B, MRPS22, SHE, GOSR1, MIR4792, HCN1, PDSS1, ILDR1, COPG2, ZNF566, MED13, RNF11, CCT6A2P, P4HA3, PTGER2, CD2AP, CASP8, NFYA, MASP1, TSPAN12, OXA1L,
PPP1CB, BARD1, THRB, BMERB1, GHITM, MXD3, ZNF557, RNF34, SOX7, SLC6A2, MIR4515, ATP6V1D, SPAG5, EFR3A, AP5M1, KDM8, PLEKHG1, ABCD3, WDR75, TACO1, RAB8B, ZNF682, TMA16, IRAK3, SH3GL2,
AARD, LOC100289230, TBL2, ZNF438, ANXA4, PTPN1, TIMM8B, RALGAPA1, DNMT1, RCAN3, HOXC4, CXCL3, NME1-NME2, GGCX, MICAL2, PSAP, LSR, ODAD2, CTNNB1, TMEM69, NOL12, HEATR6, TIRAP, PAK3, LIN9,
RNF175, MSX2P1, CD40, GYG2, LACC1, MUM1, BBS2, NIPAL2, SORD, KANSL1L, SUOX, SMIM5, RAB33B, PCNA-AS1, FAM162B, ATP2C2, SLC49A4, FZD4, IL12A, PDK4, LHFPL3, UBAP1, SOWAHB, UFM1, NPAT,
ZNF20, C1orf115, WARS2, PMM1, CASK, PLA2G3, SNAP29, ANLN, LEPROTL1, ZNF10, GTSE1, PELI1, PALB2, GJB2, JMJD1C, RGMB, PRPF39, THSD1P1, ST20, RBM48, SLC66A2, H2AC8, SNHG1, CMTR1, GPATCH4,
FBLN2, TMEM229B, DCTN6, EOLA1, GOLIM4, SLC22A5, SGO1, MCF2L2, PTPRO, PIK3R5, TJP1, AKTIP, SLC25A44, DNAH6, GALNT11, INO80, CENPS-CORT, TMEM94, PTGES3, GNAZ, NOL8, DDX18, PEX39, ZSWIM2, ZC3H18,
TRAPPC8, TMT1B, CENPH, MYBL1, GRK2, RPAP1, FAM120A, CCT6A, BCAS3, RCBTB1, NDUFS1, TMEM35B, S1PR3, CERKL, GLB1, ZNF433, MIR3178, ZNF829, CXCL1, CD47, OXSR1, GJC3, NIM1K, SCUBE1, TUBGCP4,
SOX21, CNOT8, KCNE5, GPR78, DZIP1, USP49, PLOD2, PPIL2, CCDC169, NEK1, ANKRD17, GGPS1, LRR1, PNN, MRPS11, AGPAT4, ARHGEF3, TMEM72-AS1, RNU11, SLAIN1, STK36, ATP23, NSUN5, BSN, ASB3,
ACTR3B, LOC646626, THNSL1, XKR4, SPMIP5, RPS7, PKP2, SSX2IP, SLC25A19, ALDH3A2, RBBP6, VEZF1, SLC39A10, PKIG, HADHB, KRTAP12-3, RBM45, SMOC1, NDRG3, VAMP4, RPLP1, CFAP276, PAQR5, ASB8, KIDINS220,
TUBG1, CHST4, CCDC124, PKHD1L1, HDHD2, RPS5, C5AR2, ODF2, SNHG28, LTBR, ACOT13, IRGM, TMEM65, ZCCHC2, RFTN1, NEMF, TIMM17B, KPNA6, TFPI2, ZBTB1, IMPACT, RSPO1, MIR4274, TMEM132E, GABPA,
PEAK1, RNF138P1, ARIH2OS, AK9, OGFOD1, EIF3G, LRCH1, CSNK1G1, KPNA4, KLF4, ETV5, RCN1, ARSJ, KCTD16, TXNL4A, YARS2, USP1, PLEKHA8, GBE1, RPS6KL1, PLCE1, KIAA1958, YEATS2, LONP1, ZNF491,
PRKCSH, COX20, DYNC1I1, GGACT, WAC, RFX6, H2AC4, CADPS2, GSTA4, OTUD7B, EFCAB10, PDE4B, FAM234A, KIF2C, BLOC1S4, TRIM2, TIAL1, SLC35A3, MIR4449, CCT8, SLC38A9, CAMK4, PPFIA2, MAN2B1, NTAN1,
TIMM9, ZC3H7B, SPCS3, CDC123, WDR25, SPRY2, KDM4C, PRUNE2, ORC3, ZNF674, RNF2, ANOS1, CYP7B1, DNMT3B, TMEM106C, CD44, CAMK1D, PHACTR4, IQGAP2, PGM2L1, MRPL1, WDR35, PPP2R3A, AGO3, PENK,
CA5B, SEC24A, SPATA7, SIRT5, ROBO3, BOLA1, FBXL3, PNRC1, EIF2S1, RAP2A, YAF2, C2orf42, IDI1, BASP1, ITGA2, STX8, RTN1, LNPK, MRPL47, CSTF2T, CEP57L1, SART3, FNDC1, CIMIP6, ERO1B,
C22orf39, ZDBF2, BTBD9, TRAPPC13, RBFA, MIR496, ARPP19, FNTB, RPS10, GPAT3, SNRPD2, TBCEL, ACAT1, HROB, AFG2A, PLAAT5, TPCN1, ZNF621, ITGA6, LOC284798, MPV17, AMDHD1, ZNF700, ALG14, GORASP2,
PPIL4, PURB, CKAP2, ARHGAP26, H2AC11, MPV17L2, VCL, TM9SF1, DENND6A, SHQ1, OTX1, RABGAP1L, HMGN1, CDKN1B, MMP24, TARS1, DICER1-AS1, BRIX1, CX3CR1, UBE2R2, CTXN2, TRIM71, ZNF239, PSMD2, FLT1,
EPN1, CFAP52, RBM43, PPTC7, METTL9, C1orf53, MRPS31, PAIP1, SCAP, HACD1, TMEM230, H1-0, ARFIP2, MYOCD, PUM3, MRPL46, TMEM131L, GABRA2, MOB1B, DHDDS, SLC30A1, LINS1, RSBN1, SMCO4, JAK2,
SVIL, BTRC, SASS6, RARS2, RBBP4, PPP3CB, KIF20B, TPRKB, PRRC1, CFL1P1, NOL4, ATP6V1G1, PROSER1, RSPO4, DNAAF10, PLK2, ST6GAL2, INTS14, UQCC1, DUOX1, CCNG1, LOC100272217, NDUFV3, MRPL41, MRPL4,
SNTB2, CHD8, ZDHHC16, UTP6, UQCRC1, HMGB2, COX15, COQ9, HTR1E, CANX, SLC15A3, PSMG1, METAP1, MMGT1, RASSF3, FRG1BP, ERICH1, ULK2, ZNF18, G6PC3, SPRYD7, COQ4, CNOT9, PEX19, DDX59,
ZEB1, CPEB1, TMCO6, LCORL, ALG2, PDE3A, CACNG4, PLAU, MED30, ZNF774, ITSN1, WBP1L, ZDHHC4, PREP, ARMC3, MIRLET7I, CALCB, SFXN4, SS18, NEU4, PIP5K1A, STARD4, KL, ZNF804A, PLS1,
NOB1, LOC100506368, TRIP4, MOSMO, SELENOT, SLC38A2, NUP160, VPS41, PCYOX1L, C12orf60, SCPEP1, ADSL, DESI1, LARS2, DLG5, PREX1, NHSL2, NPBWR1, TRIM35, INSIG2, WFDC2, ADK, OTUD6A, CUL2, LINC00471,
INTS12, SNX2, SLC12A2, SNX29, SPMIP4, EHD4, GIN1, TMEM35A, TBC1D19, SLFN13, FRMD5, NAA25, ZFPL1, MAN2A2, GPR37, FAM81A, RNASE7, ZNF358, GH1, IRGQ, NHLRC4, TECR, EMSY, ARRDC3, ASPM,
YBEY, FBXO7, HDAC2, MALT1, GMDS, ZNF816, DHRS4, UBE2G1, PGM1, ARL6IP1, ANGEL2, ST8SIA6, RBPJ, TRIM24, LRRC8B, EAF2, C1orf52, COLEC12, SOX5, SCNN1G, ABHD17A, HAS1, KDM2A, SLC25A28, HBEGF,
TBP, PEBP4, PTK2B, ARID3B, PSMB4, CARD9, CCDC82, TMTC2, NSMCE1, BLTP3A, ORMDL3, OSBPL8, LARP1B, METTL4, ETFA, ZBTB8B, FOXA3, CEP43, CPLANE1, MIAT, SHISA2, LHFPL4, TFEB, TFDP2, HACD2,
DNAH11, HS2ST1, FUBP1, BLM, C3orf52, TOX, DAPK1, BMS1, MIR1289-2, SCD5, PRLHR, TMPPE, SPATS2, NDUFAB1, KIAA0586, ADRB1, GCN1, SOWAHD, ADAMTS12, SENP2, UFL1, PNRC2, CHTF8, ZDHHC9, SLC35F1,
WDR31, NMT2, SIRAL1, RDH5, VSTM2A, TXLNA, FBXO22, DVL3, FKBP9, GABPB1-IT1, TIMM10B, PLEKHH2, RPH3A, BMPER, EIF2B5, TAF3, BBOF1, GREB1L, YLPM1, ATP11AUN, MIR492, ZNF764, MED10, PGBD4, LOC440461,
ACAP2, SLITRK5, NALF1, QPCTL, SLC7A9, GNL3L, DCP1B, DOCK2, TNPO1, FERMT2, BTD, NXPH2, IDH3B, SYT14, F2, DLST, HEATR5B, MTCL3, PSMB7, MVB12A, SRSF12, RPS6KC1, STAC2, PHTF2, TMBIM6,
CFAP61, ZNF823, UGT3A2, TMEM161A, FHIP1A, UBR4, FTO, TIGD3, RNF217-AS1, IWS1, LINC02872, SNX21, EBF3, PSME4, BRD1, ALS2, CCDC50, COX7A2L, UBE2F-SCLY, BRCA1, KCNH7, CEP250, RAD51B, MAP3K5, RSPH4A,
NIT2, ZNF638, DSTN, LAMA3, DPY19L4, DICER1, MORC3, LYSET, GXYLT1, ZNF350, EID1, YES1, TTLL1, CNOT11, ADAMTS7, ERLEC1, POPDC1-AS1, AMIGO3, CFAP36, FGF14-IT1, HES1, PDS5B, BUB3, H2AC20, CPD,
GRM6, DDX46, HOMER1, MRPS27, SHMT1, CDKN2B, VILL, NANP, SNAP23, COTL1, NFE2, CDNF, IPO7, DOT1L, SNX13, C10orf95, ANKRD13C, NHLRC2, AMOT, SUSD4, THG1L, RNLS, CENPP, FSIP2, PGAM1,
PRR15, TAB2, CDIN1, RILPL2, C11ORF48, CNPPD1, CFAP43, ARID1B, TRIM32, ZNF287, RPL27A, FNTA, FBXO31, PRKAR1B, SLC16A1, MTAP, NPY2R, TTC1, SWSAP1, FUT9, GSTCD, RPUSD4, ZNF436, ZNF207, PPME1,
ZNF26, AEBP2, FLJ33534, LYRM4, ATP1B3, ARHGEF12, CHMP2B, MAPK1, AAR2, MANSC1, MED9, RBMXL1, PEG10, SGCE, EMILIN3, LRIG2, EGFR, CHLSN, OBI1, PPP3CA, PRPF40B, EIF3A, GTF2F2, MIR4453HG, CGNL1,
TPMT, IVNS1ABP, MARVELD1, WDR87, SMIM13, RPS10-NUDT3, TASP1, SLC51A, ZNF215, CDS1, ARHGEF26-AS1, KIAA1328, AGGF1, GALNT12, POLR2M, ZNF211, PAFAH1B1, HMGN4, TSPAN32, LAMTOR4, WEE1, RHOBTB3, NRBF2, MAPKAPK2, CBL,
ZFYVE16, DAAM2, QRFPR, OSBP, METTL18, FAM193B, DCAKD, ABCC4, HERC3, LINC00304, CLN5, SCARNA13, ISG20L2, WNT2, RIPK2, EYA4, FAM135B, SLC25A46, TTC28-AS1, NOS1AP, HACL1, POLI, MSANTD4, STAU2, KCNN2,
SEZ6L, RIBC1, KYAT3, TRNT1, MRPL19, GPAM, MTFR2, HARS2, EMC3, ERC1, JRKL, KIF25, ING3, MDGA2, PRKAA2, DIP2B, HEBP1, DCAF6, SLC7A5, RBM20, ABRACL, ENTPD5, TRAF3IP2-AS1, GRIPAP1, SVIP,
MALSU1, PAXBP1-AS1, PPP4R3A, RUNX3, HMGCR, GOPC, DNAAF2, MTERF1, FKBP15, TMEM59, MIR639, CYP2U1, MON1B, EDN1, LGI2, SNX16, PLIN2, PKD2, EIF1AD, DCHS2, LIG1, ARHGAP19-SLIT1, RSKR, TEX10, LOC100130691,
RNASEL, TEF, UBE2N, ZNF672, KCND2, EFCAB12, NCAPG2, HECTD2, BRAF, TBC1D1, SH3BP5L, STAP2, USP15, COG4, ANKIB1, RBM23, DENND3, ADPRS, HLCS, NDUFB5, ARHGEF28, SNRPB2, PRMT3, TOX3, SNORD32A,
P2RX7, C5orf47, ZNF428, BCR, ERGIC3, KANK4, GJB4, FMNL3, RASSF4, PRRT3, APLN, PGAP4, SEC24D, RWDD3, RHOBTB1, SHOC2, ALKAL1, VPS13B, IFT70A, NRBP1, NDFIP2, GDAP2, PKIA, MRPL39, DDX20,
ZNF385D, KY, TAPBPL, PHIP, FAM124A, SNHG11, ZBTB43, PARP14, CWH43, F3, MRPL32, TSPAN7, CD8A, CEP164, OR2Z1, CCDC43, UCP1, C1orf174, INVS, ANKRD29, MGST3, MCTP1, REEP2, FAM199X, SLC39A8,
NKD2, ACP1, HSPA8, NDUFB1, ESCO1, CNTN4, FRMD6-AS1, CAMK2D, SLFN5, GPATCH11, ADCK2, MDFIC, SSPN, TUBGCP5, APLP1, SEC22A, PIK3CA, GRPEL2, VAMP3, NECAP1, CDC42, TAF11, C1orf35, ST20-MTHFS, SGTB,
ECSIT, GSR, VRK3, EPM2AIP1, DARS1, IRF6, ELL3, NPPB, FLYWCH2, MELK, PLK4, MIR3155A, WASF1, EFCAB13, SNX10, NPAS1, TET2, ZNF704, SYF2, SLC9A8, LPCAT4, AAAS, CACNA2D3, TMCC1, PCDH8,
EBAG9, MAP2K1, RASL11A, SYT17, SHFL, SLF1, TMEM39B, ADAMTS5, TIPRL, FBN1, NGDN, SNORD59A, LYSMD3, ITSN2, AGO1, LINC00028, RPL6, ACER3, VEZT, MIR4645, ZNF197, MIR3124, ZNF37BP, DZIP3, MRTFA,
MTFP1, PIGP, CHN2, ERP44, SYT9, RYR3, ATP6V0E1, ARF6, RUVBL1, FBXL19, MRPS15, PHB1, KDELR2, FHIP1B, ASAH2B, PHKA2, TOMM70, DDX50, CFAP69, KIAA0319, TACR3, CEP152, FIG4, SLC12A6, TP53BP2,
HMOX2, CD109, ZNF136, PLAG1, SUMO2, ABI3, ARIH2, NR2E3, SORCS1, SLC35A1, CLN3, PTGS1, YIPF2, PPID, C18orf32, UBE2L3, SUV39H2, NUDC, LRP6, TBC1D20, AURKA, MTCH2, KPTN, AP2B1, AP3M1,
VPS54, GPR6, STPG1, PLA2R1, ANKHD1-EIF4EBP3, COL21A1, LOC729970, EEIG1, CA13, SPIRE1, PRKCA, DEUP1, LETMD1, CES5AP1, MARCHF11, DDX21, STAMBP, EZH1, TMEM263, PATL1, SLC5A7, UBB, ZHX2, ATP5MG, SIGMAR1,
LBX1, SMIM11, VWDE, STX16, DDX1, FBXO42, IPMK, REPS2, TTC3, DIO3OS, SNORD86, HS3ST3A1, MIER1, OGT, CNOT4, AGPS, SAMD5, RBM7, RAET1K, COMMD9, PCSK1, IQCB1, USP30, NLN, FBXO5,
POLR3K, FN1, HCK, LOC100507462, ICE2, SPG11, CREG2, BPNT2, CARD10, CAVIN1, TBCE, EDC3, ZRSR2, SUCO, PTCHD4, FHIT, HMCES, MTOR, CCDC171, RBP7, RAD17, TMBIM4, NDUFV1, UCHL5, CENPO,
TRIOBP, RHOJ, MYC, TOMM20L, EFCAB14, PCNP, TBC1D9B, SERINC4, ZNF793, MAP2K5, PGM2, ACTR3, GATC, APBB1, SERTAD2, SEMA4B, CEP70, ZNF800, GJA5, MSRA, ENTPD4, ZNF143, TMEM178A, DRC8, PDLIM2,
ZNF146, MTBP, C11orf24, RTL4, SLC35F4, IFT172, SSU72, NPFFR1, ANKS1B, TPT1, MCF2L, ADORA2B, MEX3C, TSGA10, HSPA14, PABIR1, ZNF613, H2AZ1, MTMR14, SV2C, NRG1, SLTM, TGFBR2, ZCCHC9, RBM25,
SERP1, ZNF440, CCDC25, NR4A3, SLC37A2, FAM110A, C2orf69, GTF3C2, GNPDA1, CCDC59, SMARCC1, NDUFA5, TRPC4, RRP15, GGNBP2, ATOH7, TXNL1, KRCC1, DNAI4, CRIPT, SRL, DCAF10, NUDT17, KCNJ2, FLOT2,
ZNF620, SCIN, CFAP45, STOML2, CDC25A, AAMP, RFK, F11R, MIR4683, NBR2, OSBPL6, CCNJ, CCNB2, SAMD4B, RNF183, CAV2, THAP12, TTC8, GOLGA4, FAM131C, ZNHIT6, SEC61A1, ENOPH1, COPB2, MPND,
BLTP3B, TBC1D31, NT5DC3, MAP3K3, PPP4R1L, TUBB4A, TBX15, SERF2, B3GALNT2, MIR484, OIP5, GAL3ST1, TWF1, C10orf88, PALM2AKAP2, TBC1D32, LPP-AS2, HSPA4L, CBLB, FAS, POLR1E, SLC35B4, RAB22A, GPR176, NSMCE3,
ARHGAP42, TMEM123, CDYL2, RAB3IP, DCAF4, EFCAB7, ANKRD12, ITGA4, PEX13, LOC257396, SNF8, ZNF791, CHCHD6, XRCC6, SLC7A11, OTUD4, GLUD1, CASC3, BCL11A, CTNNAL1, ICA1L, RPIA, EXOC5, ZNF706, NEXMIF,
DISC1, LRFN5, BYSL, SAMTOR, TRPC1, MYH10, ATR, C15orf62, TSLIG3B, RALGAPA2, SSC4D, WASF2, PRIM2, CACNB2, CNOT7, CHRNB4, NME6, GLG1, TMEM41B, SERTM1, SMIM12, RMI1, ANKRD26, PFN4, CIAPIN1,
GALNT17, LOC100288181, SIK3, DNAL1, GAS2L3, NRCAM, TBX20, DANCR, MEGF11, KLHL36, KCNK12, TRMT11, FAM216A, SNHG6, LRRTM1, LOC344967, NQO2, RAB32, HOXD8, HNRNPK, LAMB2, TSEN2, KCTD19, WDR3, LYRM7,
MTERF4, ZC3H10, USPL1, GPR61, IFT56, FGF2, MKRN2, SYDE1, SLC9B1, GALNT10, TM2D2, SLC10A7, ME2, ACSS3, PHF21A, RSPH3, PRPF4, PCDH19, POU6F1, MTMR2, LINC00612, SPTY2D1, ZFP64, PIP4K2A, PNKD,
ZNF599, RPP38-DT, CCDC167, KANSL3, NUDT12, PHLDA1, FAM220A, RNF7, STK4, SLC35G2, BLTP2, APH1B, METTL21A, AP1AR, MTHFS, MRPL9, NDUFA6, TTK, CTRL, ZDHHC7, ZAP70, SNAP25, HDAC1, MIR1258, CBX5,
CRYBB2P1, TSN, RAB11FIP4, CCDC185, ETV7, TBC1D10A, SRP14, MIR632, PLCG2, FAF2, RTL10, ZFP82, SOST, MYH6, FCGRT, DLD, PDSS2, GLRX3, ENC1, STK32B, RFX3, APPBP2, LARS1, FLJ30679, SRPX,
CHFR, MAOB, C9orf43, DCUN1D1, R3HDM4, ZNF506, CORO1C, INPP1, ARHGAP36, BRF2, NUP214, CCS, GALNTL6, SLC6A3, ADCY1, POGK, RASIP1, SNRNP25, KHDC1L, RAB5IF, SLC30A7, DCAF4L1, PRRG4, FNDC4, ALDH1L2,
CTNNBL1, PBK, PLCL1, AVPI1, SLC33A1, SNRPD3, SPTBN1, ZFP30, ATP5MC3, TRIAP1, CDKN2AIP, PRCP, IRAG1-AS1, ZNF160, EMBP1, RAB14, PRDM10, PRCC, HHIP, VAV3, GPR39, TCF23, CRELD1, PARL, PLEKHH1,
RAB8A, TMEM119, INSIG1, SNRPF, TAF1B, COPS2, COA6, FAM161A, HOMER2, RPL30, MAD2L1, DRC5, NT5DC1, CUL4A, ITGA11, TASOR2, TNK2, LOC90834, ADAMTS3, LINC01465, STMN1, RAB28, SIX6, FRMD3, CELF1

Gene set: H3K23me2_H9
